Organism: Homo sapiens
Source: Harmonizome dataset Pathway Commons Protein-Protein Interactions
Set type: interacting protein
Association: protein-protein associations from low-throughput or high-throughput protein-protein interaction data
Measurement: association by data aggregation

Genes (23):
- HTT (huntingtin)
- TREX1 (three prime repair exonuclease 1)
- KXD1 (KxDL motif containing 1)
- DISC1 (DISC1 scaffold protein)
- UBC (ubiquitin C)
- ABI2 (abl interactor 2)
- RACGAP1 (Rac GTPase activating protein 1)
- CD2AP (CD2 associated protein)
- EXOC7 (exocyst complex component 7)
- CCAR1 (cell division cycle and apoptosis regulator 1)
- KPNA2 (karyopherin subunit alpha 2)
- IFT57 (intraflagellar transport 57)
- BLOC1S6 (biogenesis of lysosomal organelles complex 1 subunit 6)
- IFT54 (intraflagellar transport 54)
- PAWR (pro-apoptotic WT1 regulator)
- SHCBP1 (SHC binding and spindle associated 1)
- MICAL3 (microtubule associated monooxygenase, calponin and LIM domain containing 3)
- PTPN12 (protein tyrosine phosphatase non-receptor type 12)
- FBF1 (Fas binding factor 1)
- ZDHHC17 (zDHHC palmitoyltransferase 17)
- KIF23 (kinesin family member 23)
- ATRIP (ATR interacting protein)
- KIF3B (kinesin family member 3B)

Gene set: IFT20
intraflagellar transport 20. This gene encodes a intraflagellar transport protein important for intracellular transport. The encoded protein forms part of a complex involved in trafficking of proteins from the Golgi body, including recycling of immune signalling components (Finetti et al., PubMed: 19855387). This gene is part of a complex set of sense-antisense loci that may be co-regulated. Alternatively spliced transcript variants encoding multiple isoforms have been observed for this gene. A pseudogene of this gene is located on the long arm of chromosome 14.[provided by RefSeq, Jun 2012] (NCBI Entrez Gene Database, 90410)
Link: http://www.ncbi.nlm.nih.gov/gene/90410
